HORMAD2 (Homo sapiens): relations recorded in MSigDB transcription factor motif sets

HORMAD2 has its expression controlled by POU2F1; POU6F1.